# CAMK1D (calcium/calmodulin dependent protein kinase ID)

Organism: Homo sapiens
Source: KEA3, Cheng.PPI library
Content: binding partners compiled by Cheng and colleagues

Interacting proteins (10):
CAMKK1, ASAH1, CDC25A, NEDD4, POT1, BNIP3L, CUL3, NEDD4L, TNFSF13, GMFG
